male genitalia morphogenesis
Rattus norvegicus, Gene Ontology annotations

The process in which the anatomical structures of male genitalia are generated and organized.

Identifier: GO:0048808
Parent terms: is a genitalia morphogenesis; is a male anatomical structure morphogenesis; part of male genitalia development
Aspect: biological process
Evidence codes: IMP mutant phenotype; ISO sequence orthology

Genes annotated directly (1):
- Shh (sonic hedgehog signaling molecule): involved in, IMP PMID:12533405

Genes annotated directly: acts upstream of or within, ISO (4):
- Ar (androgen receptor)
- Fgf10 (fibroblast growth factor 10)
- Klhl10 (kelch-like family member 10)
- Sycp2 (synaptonemal complex protein 2)
